# Abnormal nipple morphology

Organism: Homo sapiens
Source: Human Phenotype Ontology gene annotations

An abnormality of the nipple.

Genes with this phenotype in their diseases (1):
- IKBKG (inhibitor of nuclear factor kappa B kinase regulatory subunit gamma): Incontinentia pigmenti (ORPHA:464, occasional)

Further genes annotated to more specific terms (276):
PIGV, PIGL, FGF17, ATXN7L3, FGF8, PROKR2, MSL2, ASH1L, SLC35A2, HS2ST1, RERE, WASHC5, IKZF2, TOGARAM1, SOS2, TNRC6B, FGFR2, TBL1XR1, ERMARD, PIGT, SMARCA2, NHLH2, CBL, ALG3, WAC,
KMT2D, TIMM50, MAU2, RIT1, ACTB, RRAS2, PIK3CD, INSR, LAMA5, KMT2B, WDR37, PPP1CB, KRT10, GTF2H5, TAC3, PACS1, FIG4, KATNB1, DPYSL5, DLK1, KIAA0586, NRAS, ALG11, B3GLCT, SMC1A,
CERT1, DHCR7, PIGY, BICRA, CACNA1C, KDM6B, ANTXR1, CARS1, KDM1A, EXTL3, TBX3, DEF6, MEGF8, NELFA, MAB21L1, PTPN11, EDA, RPL17, B4GALT1, PTPRF, SLC25A46, CDH2, LEF1, IGF1R, CSPP1,
LBR, CPLX1, CHD7, PGAP2, NECTIN1, KDM6A, SLC25A24, KISS1R, BCL11A, NSD1, PGAP3, TACR3, WASF1, TMEM94, ASXL1, ATN1, UBR1, TFAP2A, GNB2, IBA57, CDK13, HDAC4, LZTR1, MPLKIP, KCTD1,
CKAP2L, SRD5A3, DPAGT1, TMCO1, CCDC47, SMC3, MAPRE2, TOP2B, EMX2, TRRAP, RAD21, ALG8, H4C9, SMS, UBE2A, WDR19, CILK1, MASP1, CCDC22, KDM5B, TAF4, TRAF7, STAG1, RASA2, DDX6,
AARS1, MGAT2, ADNP, AMMECR1, PPP2R5D, FAT4, NF1, MRAS, UBA2, LETM1, HS6ST1, TSHZ3, ABCD4, FREM2, ZEB2, NUP188, ASXL3, PIGW, CHST3, DMRT2, TTC5, ZMYND11, DUSP6, HNRNPK, NSMF,
INTU, SPRED2, COLEC11, SOX6, PIGG, ZNF148, TCF20, ARCN1, BRAF, NIPBL, WNT3, SET, ALPK3, EED, CHAMP1, NSD2, COX7B, TCF4, RIPK4, WNT7A, CTBP1, WDR11, REL, EZH2, CHRNG,
GPC4, MAP2K1, GDF11, ALG12, KANSL1, EIF4A2, CDH11, ARHGAP31, ALG9, GPC3, GATA4, RAF1, COG1, RNF113A, GNE, AMOTL1, VPS35L, KISS1, KNSTRN, WSB2, SPIN4, ERCC6, PROK2, SPRY4, EDARADD,
VAC14, DHODH, PSAT1, MADD, SLC4A10, STT3A, TARS1, DPM1, KAT6A, PMM2, NSUN2, KIF15, CACHD1, RAB18, ALG14, RFT1, EBF3, TWIST2, PEX2, EXOC2, RTL1, JARID2, TBX4, PIGO, MDH2,
GNRH1, NKX2-5, TP63, SRY, COG7, GTF2E2, ALG2, MEG3, SOS1, COLEC10, EFNB1, HDAC8, GRIP1, H3-3A, RNF216, FGFR1, ZC4H2, XPO1, KRAS, WLS, AHDC1, USP9X, ERCC3, CPT2, GNPTAB,
TUBB, RAB3GAP2, GNRHR, TFAP2B, AMER1, NFIX, BRD4, ARHGEF2, ERCC2, RSPO2, MAN1B1, DBR1, RNU4-2, IDH1, SETBP1, KIFBP, RRAS, PNPLA6, PEX3, NONO, SMPD4, C18orf32, ACOX1, FRAS1, PORCN,
PIGN

Identifier: HP:0004404
Synonyms: Abnormality of the nipple
Parent terms: is a Abnormal breast morphology
Child terms with annotated genes: Supernumerary nipple (57); Low-set nipples (13); Inverted nipples (55); Prominent nipples (2); Aplasia/Hypoplasia of the nipples (63); Abnormal intermamillary distance (134)
